Gene set: African green monkey simian foamy virus Pol precursor (gene: pol)
Species: Homo sapiens
Database: Enrichr library Virus-Host PPI P-HIPSTer 2020
Set type: human proteins that interact, or are predicted to interact, with a virus or viral protein
Resource: http://phipster.org/

Genes (136):
- VCP (valosin containing protein)
- UBC (ubiquitin C)
- HCK (HCK proto-oncogene, Src family tyrosine kinase)
- RPS4X (ribosomal protein S4 X-linked)
- ILK (integrin linked kinase)
- MNMIP1 (manchette microtubule inner protein 1)
- PSMD4 (proteasome 26S subunit ubiquitin receptor, non-ATPase 4)
- FMNL1 (formin like 1)
- GAB3 (GRB2 associated binding protein 3)
- CD8A (CD8 subunit alpha)
- VAV1 (vav guanine nucleotide exchange factor 1)
- EGFR (epidermal growth factor receptor)
- PSMD1 (proteasome 26S subunit, non-ATPase 1)
- SIRT1 (sirtuin 1)
- CBX5 (chromobox 5)
- TP53 (tumor protein p53)
- CD2AP (CD2 associated protein)
- WAS (WASP actin nucleation promoting factor)
- YWHAH (tyrosine 3-monooxygenase/tryptophan 5-monooxygenase activation protein eta)
- TRIB3 (tribbles pseudokinase 3)
- YWHAZ (tyrosine 3-monooxygenase/tryptophan 5-monooxygenase activation protein zeta)
- ESPN (espin)
- ARTN (artemin)
- GRB2 (growth factor receptor bound protein 2)
- YWHAG (tyrosine 3-monooxygenase/tryptophan 5-monooxygenase activation protein gamma)
- SFN (stratifin)
- LILRB2 (leukocyte immunoglobulin like receptor B2)
- ERVK-7 (endogenous retrovirus group K member 7)
- FN1 (fibronectin 1)
- LMTK3 (lemur tail kinase 3)
- HERVK_113
- LCP2 (lymphocyte cytosolic protein 2)
- EP300 (EP300 lysine acetyltransferase)
- EP400 (E1A binding protein p400)
- CDK2 (cyclin dependent kinase 2)
- CDK12 (cyclin dependent kinase 12)
- TERF2 (telomeric repeat binding factor 2)
- PEG10 (paternally expressed 10)
- NCKIPSD (NCK interacting protein with SH3 domain)
- ERVK-25 (endogenous retrovirus group K member 25)
- GAB4 (GRB2 associated binding protein family member 4)
- SQSTM1 (sequestosome 1)
- VCAM1 (vascular cell adhesion molecule 1)
- YWHAB (tyrosine 3-monooxygenase/tryptophan 5-monooxygenase activation protein beta)
- DOCK1 (dedicator of cytokinesis 1)
- BCAR1 (BCAR1 scaffold protein, Cas family member)
- PCLO (piccolo presynaptic cytomatrix protein)
- KRABD2 (KRAB domain containing 2)
- CTNNB1 (catenin beta 1)
- ATM (ATM serine/threonine kinase)
- SCAND3 (SCAN domain containing 3)
- DIAPH1 (diaphanous related formin 1)
- SUMO2 (small ubiquitin like modifier 2)
- GAB2 (GRB2 associated binding protein 2)
- KIR3DS1 (killer cell immunoglobulin like receptor, three Ig domains and short cytoplasmic tail 1)
- NPM1 (nucleophosmin 1)
- BAG3 (BAG cochaperone 3)
- STAT1 (signal transducer and activator of transcription 1)
- STAC2 (SH3 and cysteine rich domain 2)
- ARHGEF37 (Rho guanine nucleotide exchange factor 37)
- NCK1 (NCK adaptor protein 1)
- ITCH (itchy E3 ubiquitin protein ligase)
- YY1 (YY1 transcription factor)
- DGKD (diacylglycerol kinase delta)
- RAD23B (RAD23 nucleotide excision repair protein B)
- GIN1 (gypsy retrotransposon integrase 1)
- GAB1 (GRB2 associated binding protein 1)
- PML (PML nuclear body scaffold)
- LCK (LCK proto-oncogene, Src family tyrosine kinase)
- APP (amyloid beta precursor protein)
- ERVK-6 (endogenous retrovirus group K member 6, envelope)
- HTT (huntingtin)
- YWHAQ (tyrosine 3-monooxygenase/tryptophan 5-monooxygenase activation protein theta)
- SRC (SRC proto-oncogene, non-receptor tyrosine kinase)
- CUL3 (cullin 3)
- LYN (LYN proto-oncogene, Src family tyrosine kinase)
- ESR1 (estrogen receptor 1)
- SRPK2 (SRSF protein kinase 2)
- YWHAE (tyrosine 3-monooxygenase/tryptophan 5-monooxygenase activation protein epsilon)
- BRD4 (bromodomain containing 4)
- HSP90AB1 (heat shock protein 90 alpha family class B member 1)
- PPP1R13B (protein phosphatase 1 regulatory subunit 13B)
- SORBS2 (sorbin and SH3 domain containing 2)
- ELAVL1 (ELAV like RNA binding protein 1)
- IRS2 (insulin receptor substrate 2)
- ERVK-8 (endogenous retrovirus group K member 8, envelope)
- MIA3 (MIA SH3 domain ER export factor 3)
- U2AF2 (U2 small nuclear RNA auxiliary factor 2)
- SUMO1 (small ubiquitin like modifier 1)
- ERVK-10 (endogenous retrovirus group K member 10)
- BAG6 (BAG cochaperone 6)
- VARS1 (valyl-tRNA synthetase 1)
- STAT3 (signal transducer and activator of transcription 3)
- PFAS (phosphoribosylformylglycinamidine synthase)
- B2M (beta-2-microglobulin)
- TARS1 (threonyl-tRNA synthetase 1)
- GSK3B (glycogen synthase kinase 3 beta)
- RBM27 (RNA binding motif protein 27)
- ERVK-19 (endogenous retrovirus group K member 19, envelope)
- MSN (moesin)
- STMN4 (stathmin 4)
- EFS (embryonal Fyn-associated substrate)
- ZNF526 (zinc finger protein 526)
- ERVK-18 (endogenous retrovirus group K member 18)
- HSPA4 (heat shock protein family A (Hsp70) member 4)
- FYN (FYN proto-oncogene, Src family tyrosine kinase)
- ERVK-11 (endogenous retrovirus group K member 11)
- IRS4 (insulin receptor substrate 4)
- ARHGEF4 (Rho guanine nucleotide exchange factor 4)
- GRAPL (GRB2 related adaptor protein like)
- EZR (ezrin)
- MYC (MYC proto-oncogene, bHLH transcription factor)
- PSIP1 (PC4 and SRSF1 interacting protein 1)
- TERF1 (telomeric repeat binding factor 1)
- ZIC5 (Zic family zinc finger 5)
- AHCY (adenosylhomocysteinase)
- UBD (ubiquitin like modifier D)
- ARRB2 (arrestin beta 2)
- SYVN1 (synoviolin 1)
- BRCA1 (BRCA1 DNA repair associated)
- WASF1 (WASP family member 1)
- KMT2B (lysine methyltransferase 2B)
- FASLG (Fas ligand)
- CYLD (CYLD lysine 63 deubiquitinase)
- ABI3 (ABI family member 3)
- SH3YL1 (SH3 and SYLF domain containing 1)
- ANTXRL (ANTXR like)
- WT1 (WT1 transcription factor)
- CUL1 (cullin 1)
- ABI1 (abl interactor 1)
- SH3RF3 (SH3 domain containing ring finger 3)
- TRIM28 (tripartite motif containing 28)
- CCNT1 (cyclin T1)
- EVL (Enah/Vasp-like)
- LILRB1 (leukocyte immunoglobulin like receptor B1)
- RIMBP3B (RIMS binding protein 3B)
